structural constituent of nuclear pore
Candida albicans SC5314, Gene Ontology annotations

The action of a molecule that contributes to the structural integrity of the nuclear pore complex, a protein-lined channel in the nuclear envelope that allows the transfer of macromolecules.

Identifier: GO:0017056
Synonyms: nucleocytoplasmic transporter activity
Parent terms: is a structural molecule activity
Aspect: molecular function
Evidence codes: IBA biological aspect of ancestor; IEA electronic annotation

Genes annotated directly (1):
- NUP82 (linker nucleoporin): enables, IEA

Genes annotated directly: enables, IBA (17):
CAALFM_C105660CA, CAALFM_C201220WA, CAALFM_C205220CA, CAALFM_C306440WA, CAALFM_C401660WA, CAALFM_C403850WA, CAALFM_C405180CA, CAALFM_CR00230WA, CAALFM_CR02610CA, MLP1, NSP1, NUP159, NUP188, NUP49, NUP60, NUP84, NUP85
